ethanol catabolic process
Homo sapiens, Harmonizome dataset GO Biological Process Annotations 2023

The chemical reactions and pathways resulting in the breakdown of ethanol, CH3-CH2-OH, a colorless, water-miscible, flammable liquid produced by alcoholic fermentation. (Gene Ontology, GO_0006068)

Link: http://amigo.geneontology.org/amigo/term/GO_0006068
Set type: biological process
Association: gene-biological process associations from curated gene annotations
Measurement: association by literature curation

Genes (7):
SULT1A1, SULT1A2, SULT1A3, SULT1B1, SULT1C4, SULT1E1, SULT2A1
